CTA-407F11.6
Homo sapiens, miEAA, NPInter mature

microRNAs (4):
hsa-miR-140-3p, hsa-miR-29a-5p, hsa-miR-29b-2-5p, hsa-miR-9-5p
